Disease: Mirror-image polydactyly
Species: Homo sapiens
Database: Orphanet rare diseases and associated genes
Description: A rare non-syndromic limb malformation characterized by a hand or foot with more than five digits that has a recognizable anterior/posterior axis of symmetry, either with a hallux- or thumb-like structure or an interdigital space in the middle. The most lateral digits on each side typically resemble fifth fingers or toes. The malformation may be unilateral or bilateral and may occur in isolation or in association with other congenital anomalies.
Identifier: ORPHA:498494
Parent terms: is a Non-syndromic complex polydactyly

Associated genes (1):
- PITX1 (paired like homeodomain 1): role in the phenotype, PMID:22258522
